tRNA methyltransferase activity
Dictyostelium discoideum, Gene Ontology annotations

Catalysis of the transfer of a methyl group from a donor to a nucleoside residue in a tRNA molecule. The methyl group can be transfered to the nucleobase or to the ribose group of the nucleoside.

Identifier: GO:0008175
Parent terms: is a RNA methyltransferase activity; is a catalytic activity, acting on a tRNA
Child terms with annotated genes: tRNA (uridine) methyltransferase activity (2); tRNA (guanine) methyltransferase activity (11); tRNA (adenine) methyltransferase activity (4); tRNA (cytidine) methyltransferase activity (4)
Aspect: molecular function
Evidence codes: IBA biological aspect of ancestor; IEA electronic annotation

Genes annotated directly (3):
- DDB_G0292448 (hypothetical protein): enables, IEA
- trmt5 (tRNA -methyltransferase): enables, IBA
- fsjA (rRNA -methyltransferase): enables, IEA

Further genes annotated to more specific terms (16):
trmt11, DDB_G0274073, DDB_G0293042, DDB_G0268718, DDB_G0285577, trmt61, DDB_G0295715, DDB_G0293380, DDB_G0273027, DDB_G0285499, dnmA, DDB_G0269348, DG2033, mettl1, DDB_G0293682, DDB_G0284575
